Organism: Mus musculus
Source: TransmiR v3, ChIP-seq

Level 1: binding at a predicted promoter (255):
mmu-let-7a-2 mmu-let-7b mmu-let-7c-2 mmu-mir-100 mmu-mir-101a mmu-mir-101c mmu-mir-10a mmu-mir-10b mmu-mir-1190 mmu-mir-1191a mmu-mir-1191b mmu-mir-1199 mmu-mir-12180 mmu-mir-12181 mmu-mir-12182 mmu-mir-12185 mmu-mir-12186 mmu-mir-12187 mmu-mir-12188 mmu-mir-12191 mmu-mir-12192 mmu-mir-12193 mmu-mir-12194 mmu-mir-12195 mmu-mir-12196
mmu-mir-12197 mmu-mir-12198 mmu-mir-12201 mmu-mir-12202 mmu-mir-12205 mmu-mir-12206 mmu-mir-1231 mmu-mir-124-3 mmu-mir-125b-1 mmu-mir-125b-2 mmu-mir-1271 mmu-mir-129-2 mmu-mir-129b mmu-mir-130c mmu-mir-132 mmu-mir-135a-1 mmu-mir-137 mmu-mir-138-2 mmu-mir-142a mmu-mir-146b mmu-mir-17 mmu-mir-181a-2 mmu-mir-181b-2 mmu-mir-18a mmu-mir-1901
mmu-mir-1907 mmu-mir-190b mmu-mir-191 mmu-mir-1932 mmu-mir-1941 mmu-mir-1945 mmu-mir-1946b mmu-mir-1956 mmu-mir-195a mmu-mir-196a-1 mmu-mir-196b mmu-mir-1970b mmu-mir-1970c mmu-mir-19a mmu-mir-19b-1 mmu-mir-1b mmu-mir-204 mmu-mir-20a mmu-mir-212 mmu-mir-219a-1 mmu-mir-219a-2 mmu-mir-21a mmu-mir-21c mmu-mir-23a mmu-mir-24-2
mmu-mir-27a mmu-mir-297a-2 mmu-mir-297a-3 mmu-mir-297a-4 mmu-mir-297b mmu-mir-297c mmu-mir-3063 mmu-mir-3075 mmu-mir-3083 mmu-mir-3083b mmu-mir-3086 mmu-mir-3092 mmu-mir-30c-1 mmu-mir-30e mmu-mir-3105 mmu-mir-338 mmu-mir-340 mmu-mir-342 mmu-mir-3473c mmu-mir-365-2 mmu-mir-378c mmu-mir-3962 mmu-mir-425 mmu-mir-466a mmu-mir-466b-1
mmu-mir-466b-2 mmu-mir-466b-3 mmu-mir-466b-4 mmu-mir-466b-5 mmu-mir-466b-6 mmu-mir-466b-7 mmu-mir-466b-8 mmu-mir-466c-1 mmu-mir-466c-2 mmu-mir-466c-3 mmu-mir-466d mmu-mir-466e mmu-mir-466f-1 mmu-mir-466f-2 mmu-mir-466f-3 mmu-mir-466g mmu-mir-466h mmu-mir-466l mmu-mir-466m mmu-mir-466n mmu-mir-466o mmu-mir-466p mmu-mir-467a-1 mmu-mir-467a-10 mmu-mir-467a-2
mmu-mir-467a-3 mmu-mir-467a-4 mmu-mir-467a-5 mmu-mir-467a-6 mmu-mir-467a-7 mmu-mir-467a-8 mmu-mir-467a-9 mmu-mir-467b mmu-mir-467c mmu-mir-467d mmu-mir-467e mmu-mir-484 mmu-mir-486a mmu-mir-497a mmu-mir-497b mmu-mir-5103 mmu-mir-5104b mmu-mir-5110 mmu-mir-5112 mmu-mir-5119 mmu-mir-5126 mmu-mir-5129 mmu-mir-5135 mmu-mir-5136 mmu-mir-5615-1
mmu-mir-5615-2 mmu-mir-5620 mmu-mir-5627 mmu-mir-592 mmu-mir-6236 mmu-mir-6346 mmu-mir-6347 mmu-mir-6352 mmu-mir-6366 mmu-mir-6369 mmu-mir-6376 mmu-mir-6386 mmu-mir-6394 mmu-mir-6397 mmu-mir-6399 mmu-mir-6406 mmu-mir-6409 mmu-mir-6416 mmu-mir-6481 mmu-mir-6539 mmu-mir-6546 mmu-mir-669a-1 mmu-mir-669a-10 mmu-mir-669a-11 mmu-mir-669a-12
mmu-mir-669a-2 mmu-mir-669a-3 mmu-mir-669a-4 mmu-mir-669a-5 mmu-mir-669a-6 mmu-mir-669a-7 mmu-mir-669a-8 mmu-mir-669a-9 mmu-mir-669b mmu-mir-669c mmu-mir-669d mmu-mir-669d-2 mmu-mir-669e mmu-mir-669f mmu-mir-669g mmu-mir-669h mmu-mir-669i mmu-mir-669j mmu-mir-669k mmu-mir-669l mmu-mir-669m-1 mmu-mir-669m-2 mmu-mir-669n mmu-mir-669o mmu-mir-669p-1
mmu-mir-669p-2 mmu-mir-670 mmu-mir-673 mmu-mir-684-2 mmu-mir-688 mmu-mir-6917 mmu-mir-6923 mmu-mir-6927 mmu-mir-6937 mmu-mir-6938 mmu-mir-6939 mmu-mir-6940 mmu-mir-695 mmu-mir-6950 mmu-mir-6953 mmu-mir-6957 mmu-mir-6978 mmu-mir-6982 mmu-mir-7012 mmu-mir-7018 mmu-mir-7022 mmu-mir-7023 mmu-mir-7025 mmu-mir-7055 mmu-mir-7076
mmu-mir-708 mmu-mir-7085 mmu-mir-7088 mmu-mir-7091 mmu-mir-7094-1 mmu-mir-7094-2 mmu-mir-713 mmu-mir-718 mmu-mir-7210 mmu-mir-7216 mmu-mir-7220 mmu-mir-7235 mmu-mir-7240 mmu-mir-762 mmu-mir-7653 mmu-mir-7659 mmu-mir-7671 mmu-mir-7681 mmu-mir-7685 mmu-mir-7b mmu-mir-802 mmu-mir-8091 mmu-mir-8095 mmu-mir-8099-1 mmu-mir-8105
mmu-mir-8109 mmu-mir-8111 mmu-mir-8120 mmu-mir-92a-1 mmu-mir-9718

Level 2: binding at a promoter supported by high-throughput data (500):
mmu-let-7a-1, mmu-let-7d, mmu-let-7e, mmu-let-7f-1, mmu-let-7f-2, mmu-let-7g, mmu-let-7i, mmu-mir-101b, mmu-mir-103-1, mmu-mir-103-2, mmu-mir-106b, mmu-mir-107, mmu-mir-1192, mmu-mir-1198, mmu-mir-1249, mmu-mir-125a, mmu-mir-128-1, mmu-mir-129-1, mmu-mir-1291, mmu-mir-1306, mmu-mir-130a, mmu-mir-139, mmu-mir-140, mmu-mir-143, mmu-mir-145a,
mmu-mir-146a, mmu-mir-147, mmu-mir-148a, mmu-mir-148b, mmu-mir-149, mmu-mir-151, mmu-mir-152, mmu-mir-153, mmu-mir-155, mmu-mir-15a, mmu-mir-15b, mmu-mir-16-1, mmu-mir-16-2, mmu-mir-1668, mmu-mir-182, mmu-mir-183, mmu-mir-1839, mmu-mir-1843a, mmu-mir-1843b, mmu-mir-185, mmu-mir-186, mmu-mir-188, mmu-mir-1892, mmu-mir-1893, mmu-mir-1894,
mmu-mir-1896, mmu-mir-1898, mmu-mir-1902, mmu-mir-1903, mmu-mir-190a, mmu-mir-1927, mmu-mir-1929, mmu-mir-1930, mmu-mir-1931, mmu-mir-1933, mmu-mir-1934, mmu-mir-1936, mmu-mir-1938, mmu-mir-193a, mmu-mir-193b, mmu-mir-1942, mmu-mir-1943, mmu-mir-1947, mmu-mir-1948, mmu-mir-1949, mmu-mir-1950, mmu-mir-1951, mmu-mir-1955, mmu-mir-1957a, mmu-mir-1958,
mmu-mir-1960, mmu-mir-1962, mmu-mir-1964, mmu-mir-1966, mmu-mir-1967, mmu-mir-1968, mmu-mir-1981, mmu-mir-1982, mmu-mir-199a-1, mmu-mir-199a-2, mmu-mir-199b, mmu-mir-207, mmu-mir-210, mmu-mir-214, mmu-mir-219b, mmu-mir-219c, mmu-mir-22, mmu-mir-223, mmu-mir-224, mmu-mir-23b, mmu-mir-24-1, mmu-mir-25, mmu-mir-26a-1, mmu-mir-26a-2, mmu-mir-26b,
mmu-mir-27b, mmu-mir-2861, mmu-mir-28a, mmu-mir-28c, mmu-mir-29a, mmu-mir-29b-1, mmu-mir-29b-2, mmu-mir-29c, mmu-mir-301a, mmu-mir-3057, mmu-mir-3058, mmu-mir-3060, mmu-mir-3061, mmu-mir-3062, mmu-mir-3064, mmu-mir-3066, mmu-mir-3067, mmu-mir-3068, mmu-mir-3069, mmu-mir-3076, mmu-mir-3077, mmu-mir-3081, mmu-mir-3082, mmu-mir-3084-1, mmu-mir-3084-2,
mmu-mir-3087, mmu-mir-3088, mmu-mir-3091, mmu-mir-3094, mmu-mir-3095, mmu-mir-3097, mmu-mir-3098, mmu-mir-30a, mmu-mir-30c-2, mmu-mir-30d, mmu-mir-3101, mmu-mir-3102, mmu-mir-3103, mmu-mir-3108, mmu-mir-3109, mmu-mir-3112, mmu-mir-3113, mmu-mir-3154, mmu-mir-32, mmu-mir-320, mmu-mir-322, mmu-mir-324, mmu-mir-326, mmu-mir-33, mmu-mir-331,
mmu-mir-335, mmu-mir-339, mmu-mir-343, mmu-mir-345, mmu-mir-3473a, mmu-mir-3473d, mmu-mir-3473e, mmu-mir-3473f, mmu-mir-3473g, mmu-mir-3474, mmu-mir-34b, mmu-mir-34c, mmu-mir-350, mmu-mir-351, mmu-mir-3535, mmu-mir-3569, mmu-mir-3572, mmu-mir-361, mmu-mir-3618, mmu-mir-362, mmu-mir-3620, mmu-mir-365-1, mmu-mir-3960, mmu-mir-3967, mmu-mir-3971,
mmu-mir-423, mmu-mir-449a, mmu-mir-449b, mmu-mir-449c, mmu-mir-450a-1, mmu-mir-450a-2, mmu-mir-450b, mmu-mir-452, mmu-mir-455, mmu-mir-466q, mmu-mir-486b, mmu-mir-491, mmu-mir-500, mmu-mir-501, mmu-mir-503, mmu-mir-5046, mmu-mir-505, mmu-mir-5098, mmu-mir-5100, mmu-mir-5101, mmu-mir-5106, mmu-mir-5113, mmu-mir-5114, mmu-mir-5116, mmu-mir-5121,
mmu-mir-5122, mmu-mir-5123, mmu-mir-5124a, mmu-mir-5125, mmu-mir-5128, mmu-mir-5130, mmu-mir-5131, mmu-mir-5132, mmu-mir-5133, mmu-mir-5134, mmu-mir-532, mmu-mir-542, mmu-mir-546, mmu-mir-5616, mmu-mir-5617, mmu-mir-5618, mmu-mir-5619, mmu-mir-5621, mmu-mir-5622, mmu-mir-5623, mmu-mir-5624, mmu-mir-5625, mmu-mir-5709, mmu-mir-5710, mmu-mir-574,
mmu-mir-615, mmu-mir-6238, mmu-mir-6335, mmu-mir-6345, mmu-mir-6353, mmu-mir-6359, mmu-mir-6371, mmu-mir-6374, mmu-mir-6391, mmu-mir-6400, mmu-mir-6403, mmu-mir-6405, mmu-mir-6407, mmu-mir-6418, mmu-mir-6516, mmu-mir-652, mmu-mir-6537, mmu-mir-6538, mmu-mir-6541, mmu-mir-664, mmu-mir-671, mmu-mir-676, mmu-mir-6769b, mmu-mir-677, mmu-mir-678,
mmu-mir-686, mmu-mir-687, mmu-mir-6896, mmu-mir-6897, mmu-mir-6898, mmu-mir-6899, mmu-mir-6900, mmu-mir-6901, mmu-mir-6902, mmu-mir-6903, mmu-mir-6904, mmu-mir-6905, mmu-mir-6907, mmu-mir-6908, mmu-mir-6909, mmu-mir-6910, mmu-mir-6911, mmu-mir-6912, mmu-mir-6913, mmu-mir-6914, mmu-mir-6915, mmu-mir-6916, mmu-mir-6918, mmu-mir-6919, mmu-mir-692-1,
mmu-mir-6920, mmu-mir-6921, mmu-mir-6922, mmu-mir-6924, mmu-mir-6925, mmu-mir-6926, mmu-mir-6928, mmu-mir-6929, mmu-mir-693, mmu-mir-6930, mmu-mir-6931, mmu-mir-6932, mmu-mir-6933, mmu-mir-6934, mmu-mir-6935, mmu-mir-6936, mmu-mir-694, mmu-mir-6942, mmu-mir-6943, mmu-mir-6944, mmu-mir-6945, mmu-mir-6946, mmu-mir-6947, mmu-mir-6948, mmu-mir-6949,
mmu-mir-6951, mmu-mir-6952, mmu-mir-6954, mmu-mir-6955, mmu-mir-6956, mmu-mir-6958, mmu-mir-6959, mmu-mir-6960, mmu-mir-6961, mmu-mir-6962, mmu-mir-6963, mmu-mir-6964, mmu-mir-6965, mmu-mir-6966, mmu-mir-6967-1, mmu-mir-6967-2, mmu-mir-6968, mmu-mir-697, mmu-mir-6970, mmu-mir-6971, mmu-mir-6973b, mmu-mir-6975, mmu-mir-6976, mmu-mir-6977, mmu-mir-6979,
mmu-mir-698, mmu-mir-6984, mmu-mir-6985, mmu-mir-6986, mmu-mir-6987, mmu-mir-6988, mmu-mir-6989, mmu-mir-6990, mmu-mir-6991, mmu-mir-6992, mmu-mir-6993, mmu-mir-6994, mmu-mir-6995, mmu-mir-6996, mmu-mir-6997, mmu-mir-6998, mmu-mir-6999, mmu-mir-700, mmu-mir-7000, mmu-mir-7001, mmu-mir-7002, mmu-mir-7003, mmu-mir-7005, mmu-mir-7006, mmu-mir-7008,
mmu-mir-7009, mmu-mir-701, mmu-mir-7013, mmu-mir-7015, mmu-mir-7016, mmu-mir-7017, mmu-mir-7019, mmu-mir-702, mmu-mir-7020, mmu-mir-7021, mmu-mir-7024, mmu-mir-7026, mmu-mir-7027, mmu-mir-7028, mmu-mir-7029, mmu-mir-7030, mmu-mir-7031, mmu-mir-7032, mmu-mir-7033, mmu-mir-7034, mmu-mir-7035, mmu-mir-7036a, mmu-mir-7036b, mmu-mir-7037, mmu-mir-7038,
mmu-mir-7039, mmu-mir-704, mmu-mir-7040, mmu-mir-7041, mmu-mir-7042, mmu-mir-7045, mmu-mir-7046, mmu-mir-7047, mmu-mir-7048, mmu-mir-7049, mmu-mir-705, mmu-mir-7051, mmu-mir-7052, mmu-mir-7053, mmu-mir-7054, mmu-mir-7057, mmu-mir-7058, mmu-mir-7059, mmu-mir-706, mmu-mir-7060, mmu-mir-7061, mmu-mir-7063, mmu-mir-7064, mmu-mir-7065, mmu-mir-7067,
mmu-mir-7068, mmu-mir-7069, mmu-mir-707, mmu-mir-7070, mmu-mir-7071, mmu-mir-7073, mmu-mir-7074, mmu-mir-7075, mmu-mir-7077, mmu-mir-7078, mmu-mir-7079, mmu-mir-7080, mmu-mir-7081, mmu-mir-7082, mmu-mir-7083, mmu-mir-7084, mmu-mir-7087, mmu-mir-7089, mmu-mir-709, mmu-mir-7090, mmu-mir-7092, mmu-mir-7093, mmu-mir-7115, mmu-mir-7116, mmu-mir-7117,
mmu-mir-7118, mmu-mir-7119, mmu-mir-719, mmu-mir-721, mmu-mir-7212, mmu-mir-7219, mmu-mir-7224, mmu-mir-7225, mmu-mir-7226, mmu-mir-7227, mmu-mir-7231, mmu-mir-7236, mmu-mir-7237, mmu-mir-7238, mmu-mir-744, mmu-mir-7578, mmu-mir-760, mmu-mir-761, mmu-mir-763, mmu-mir-7646, mmu-mir-7647, mmu-mir-7648, mmu-mir-7650, mmu-mir-7651, mmu-mir-7652,
mmu-mir-7654, mmu-mir-7655, mmu-mir-7656, mmu-mir-7657, mmu-mir-7658, mmu-mir-7661, mmu-mir-7662, mmu-mir-7663, mmu-mir-7664, mmu-mir-7665, mmu-mir-7666, mmu-mir-7667, mmu-mir-7668, mmu-mir-7669, mmu-mir-7670, mmu-mir-7672, mmu-mir-7673, mmu-mir-7674, mmu-mir-7675, mmu-mir-7677, mmu-mir-7678, mmu-mir-7679, mmu-mir-7682, mmu-mir-7687, mmu-mir-7a-1,
mmu-mir-8092, mmu-mir-8093, mmu-mir-8094, mmu-mir-8097, mmu-mir-8098, mmu-mir-8100, mmu-mir-8101, mmu-mir-8102, mmu-mir-8103, mmu-mir-8104, mmu-mir-8106, mmu-mir-8107, mmu-mir-8108, mmu-mir-8112, mmu-mir-8114, mmu-mir-8118, mmu-mir-872, mmu-mir-877, mmu-mir-879, mmu-mir-92b, mmu-mir-93, mmu-mir-96, mmu-mir-9769, mmu-mir-98, mmu-mir-99b

Transcription factor: Runx2 (runt related transcription factor 2)
